microRNA set: C7orf60
Species: Homo sapiens
Database: miEAA, NPInter precursor

microRNAs (3):
- hsa-mir-150
- hsa-mir-216b
- hsa-mir-32
